# TCA cycle

Organism: Rattus norvegicus
Source: PANTHER Pathway, Enrichment Map gene sets
Note: members projected from human orthologs

Genes (9):
Aco2, Cs, Fh, Mdh1, Ogdh, Pdha2, Pdk2, Sdhc, Suclg1

Identifier: P00051
